# bronchopulmonary

Organism: Homo sapiens
Source: Harmonizome dataset GeneRIF Biological Term Annotations
Set type: biological term
Association: gene-biological term associations from literature-supported statements describing functions of genes
Measurement: association by literature curation

Genes (76):
ADORA2A MMP9 F11R TIMP2 AFP ITGB1 ANGPT2 PRSS2 SERPINE1 ADA IL18RAP HMBOX1 CHRNA7 IL1B F7 MMP2 PIK3CA IL10 ALDH1A1 TLR6 MMP16 TNF CDH1 VEGFA IKBKB
TIMP1 CRTC1 GSTA6P IL6 SERPINA1 F8 ANGPT1 MAML2 TLR4 ST2 IL6R FN1 ACE HLA-DQB1 SPOCK2 ADORA1 SFTPA1 CFTR IL18R1 FGF7 GCAT HMGB1 ITGA2 TGFB1 MIR206
SIRT1 PLAUR NFKBIA CLDN18 CCL17 GSN VWF TLR5 HLA-DRB1 F2RL1 NRF1 MIF TLR9 EDN1 CGA TNC CXCL8 NKX2-2 VDR LCN2 IL1RN B2M COL18A1 SCTR MMP1
ITGA3
